Organism: Homo sapiens
Source: Enrichr library PFOCR Pathways 2023
Set type: genes read from a pathway figure of a published paper
Resource: https://pfocr.wikipathways.org/

Genes (15):
ATM ATR BARD1 BRCA1 BRCA2 FANCD2 FANCM MLH1 MSH5 PALB2 PARP1 RAD50 RAD51 RIF1 XRCC1

Gene set: PMC6433712 F2
Study: PMC6433712
